Organism: Homo sapiens
Source: Harmonizome dataset TargetScan Predicted Conserved microRNA Targets
Set type: microRNA
Association: target gene-microRNA associations predicted using conserved miRNA seed sequences
Measurement: association by computational motif search

Genes (106):
FRAT1, DSCR4, BRWD3, ACTR3, DNAAF19, TMEM229A, HS3ST4, A4GNT, BCL11B, PHC3, ZNF646, SLITRK2, OTUD3, EIF3I, QTMAN, FAM222B, STC2, CHSY1, PALM2AKAP2, ARHGEF33, CELSR2, CIT, DAAM2, ZC3H12C, GRIN2D,
MXD1, SYNCRIP, RP1L1, TANC2, NRP2, OTX2, USP50, TPBGL, ABCC4, HSF5, DICER1, CNTN3, OGT, SUN2, HOXB8, GLI2, TFRC, FAM8A1, SENP5, CAPRIN1, CCNT2, NOL4L, C1orf52, PSMA5, PCYOX1,
COPS2, TOPBP1, IL6R, PPARD, ATAT1, PIP4K2B, LRP5L, CPEB2, GABBR1, KDM2A, LRRCC1, OLA1, EPHA10, JMY, MEGF9, MUC21, SEMA6A, POPDC1, GALNT2, PPP3R1, CYFIP2, APH1A, TCF20, CBX1, CLSTN2,
NR3C1, SIX4, HELZ, NALF2, ITCH, UNC5D, POU2F2, STK35, MTCL2, GATC, CNGB3, KIAA1755, SCAMP5, NSUN4, RIMS4, MAP3K2, EIF4EBP2, RASAL2, CLLU1, ZNRF1, ANKRD33B, ADGRL1, CBL, REST, PTPN14,
DDX6, RPRD2, TBC1D15, RIMBP2, CSRNP3, ZFTA

Set: hsa-miR-4683
Link: http://www.targetscan.org/cgi-bin/targetscan/vert_70/targetscan.cgi?mirg=hsa-miR-4683
